# regulation of lamellipodium organization

Organism: Sus scrofa
Source: Gene Ontology annotations
Aspect: biological process
Evidence codes: IEA electronic annotation; ISS sequence or structural similarity

Any process that modulates the frequency, rate or extent of lamellipodium organization.

Genes annotated directly (2):
- LIMA1 (LIM domain and actin binding 1): involved in, IEA; ISS
- RAB40B (RAB40B, member RAS oncogene family): involved in, IEA

Further genes annotated to more specific terms (27):
PIK3R1 EPHA2 FER ARPIN CDC42 CARMIL1 VIL1 AKIRIN1 NCKAP1 SLIT2 DMTN TWF2 CYFIP1 KANK1 CD44 PLCE1 WAS WNT1 PDPN SRC MSTN ARPC2 WASF2 BRK1 HRG
RAC2 AVIL

Identifier: GO:1902743
Parent terms: is a regulation of plasma membrane bounded cell projection organization
Regulates: regulates lamellipodium organization
Child terms with annotated genes: regulation of lamellipodium assembly (20); negative regulation of lamellipodium organization (4); positive regulation of lamellipodium organization (17); regulation of lamellipodium morphogenesis (6)
